Gene set: hsa-miR-3973
Species: Homo sapiens
Database: Harmonizome dataset TargetScan Predicted Nonconserved microRNA Targets
Link: http://www.targetscan.org/cgi-bin/targetscan/vert_70/targetscan.cgi?mirg=hsa-miR-3973
Set type: microRNA
Association: target gene-microRNA associations predicted using nonconserved miRNA seed sequences
Measurement: association by computational motif search

Genes (588):
CWC22, GFPT1, ANKRD20A2P, ZBTB41, ANKRD20A1, RGPD5, VGLL3, DCK, DIP2C, ASCC3, LINC02909, ESR2, CUL4A, PSMA1, VCP, ATP6V0D2, CCNL2, AASS, NVL, PRKCI, AHI1, BAG5, AP1AR, TOMM20L, SORCS1,
AK7, MSH2, ANKRD20A4P, VPS29, DPH6, OXNAD1, PAXIP1, RNF111, ZNF451, RGPD6, DCAF13, RGPD8, RAD51AP1, PRKRA, RAB39A, WFDC8, TNFAIP8, EFEMP1, TECPR2, MAPKAP1, ASPH, KLHL23, C7orf25, OR7D2, PHOSPHO2-KLHL23,
XG, AKIRIN1, ENPP4, APOBEC3G, PREX2, DCLK1, ANKRD30B, WDR82, SMKR1, CD226, CCDC198, SNW1, ZMPSTE24, MTMR6, PALB2, LLPH, VAPA, DAW1, NEXMIF, KCNJ16, TBC1D23, MDM2, SAXO6, WTAP, FSD1L,
PDHA1, SMURF2, KIAA1143, SELENOT, INPP5F, CLCA4, PRPF4, CARMIL1, PTPRC, CCDC125, DARS2, ERLIN2, JAM2, MTREX, DTNA, CYP2U1, CTNNB1, SRD5A1, GON7, CCDC91, PPIL6, G6PC3, CCDC90B, IL22RA2, MAP1LC3B2,
PDCL, TDRD5, KIAA0040, MEIOC, LRRC3, GRPR, ASZ1, FBXL3, NPY1R, IKBIP, PLAC8, IL10RB, SDHD, HNMT, ANKRD7, PAK1IP1, EPYC, LYPD3, FMR1, PPP1R36, TSC22D1, B2M, MIPOL1, CFAP300, MINDY2,
LAMTOR3, SOCS2, PXDC1, UGT2B7, GTF2F2, GNG2, CCDC97, FAM177A1, TPST2, OLIG1, GREB1, AKAP10, RNF128, ANKRD20A3P, LRRC19, GFM1, TTC8, PCDH9, GLRB, UBA5, NOVA1, PDS5A, SERPINB2, RUNX2, RFTN2,
GPR160, MTARC1, ZNF568, PRIMPOL, MAPK8, GNL1, PDIA4, BEND2, NBPF11, CKAP2, ISM1, GRM7, LACC1, PCDH7, PRR11, CDK17, ATP10D, PRR16, CCN2, PPHLN1, SCAPER, UBP1, ZNF396, TRUB1, MMP2,
DNAH14, FSIP1, POU3F2, PLCB1, CPSF6, ST3GAL5, RAMAC, HORMAD1, MSANTD3, FGFR1OP2, RYR2, H3-5, BTBD18, FGD6, CDC7, LAMP3, MSR1, GPR156, SRSF12, PDCD5, CEP83, PAIP2B, TTC3, RPEL1, GLRA3,
TRMT10C, COX11, MIP, SLC39A6, SLC10A7, ANGPTL7, PARD6G, CYP7B1, LARS1, MEST, KIAA1328, UGT1A4, DIS3, EFCAB13, VWA8, GRXCR1, RAP1B, FASTKD2, DDX46, PWWP2A, TRIM32, RFX2, PBK, UGT1A10, UGT1A3,
UGT1A1, ERG, UGT1A7, UGT1A6, UGT1A5, CCN3, BZW1, ARHGAP27, IGSF11, GOT1, ZXDC, SLC71A1, ITCH, PLEKHG4B, TBC1D32, MYO7A, UGT1A9, SPOCK1, UGT1A8, ZNF275, LAMP2, CHN2, PMP2, NHLRC3, SBF2,
RMI1, TMED10, MROH9, PPP4R4, GOLGA5, ATP6V1A, BAZ1B, EPCIP, COPS4, AMMECR1, WWP1, UBA3, MRPL35, HPS1, CLCN3, SLC39A12, ASCC1, ALS2, TMEM161B, SRP72, WDFY2, TMEM213, SH3RF2, PCSK5, SEC22A,
SMYD1, ZKSCAN3, REEP1, TMPRSS11F, ANKRD18A, ADGRG6, ZUP1, LRAT, TAB3, FAM174A, ZFC3H1, C18orf54, DIPK2A, CP, ARRDC4, MTHFD1, WDR33, VPS26A, IFT56, EFCAB14, LYRM2, HEY1, FANCF, FDXACB1, LUM,
PSMD9, ARFGEF2, PAFAH2, ORMDL1, HBEGF, HAL, MPPED2, SH3YL1, KCNK1, ATOSA, RPE, COL6A3, PFKFB2, LRRFIP1, GJB7, LRRK2, NAA16, TMTC1, PPP3R2, TMEM167B, CREM, IPMK, PRKAB2, RWDD4, NOL7,
TLE1, PLPP5, HBS1L, VTA1, FAM221A, ZNF770, BPGM, ZSWIM2, AGA, GYPE, GAS2, TGFBRAP1, RPIA, RBAK, CDIN1, NRIP3, KIAA1191, LRRC39, HEY2, COMMD8, ZCCHC10, SLC4A7, POLI, COX6C, MKLN1,
FBXO28, FCN1, NMD3, BRD1, AIMP1, SELENOP, SHROOM3, DOCK8-AS1, LIMS1, OAZ1, SUPT7L, BBOX1, CPS1, PSMD10, SLC43A3, SNRPD3, MRPS9, TBX4, CRIPT, ITPRID1, BBS10, STRN, HES1, FOXN2, MAGOHB,
VAV3, AZIN1, IER3IP1, LEPROT, NCAN, ADCY7, WDR11, BUB3, GRHL3, ERI2, ZCCHC7, MAP9, WWP2, BNC2, ABCC4, CELSR3, SKIL, NTM, MAGEB2, NYAP2, BKGD, CEP76, FHIP1A, THEMIS, CCDC34,
CCDC71L, RPRD1A, TAFA1, SNX22, MSL3, GABRA4, RIOK2, NMNAT3, BBX, ORC4, ZNF814, TMPO, PEX11B, PDE3B, ARV1, LOC400736, NT5C2, RRM2B, CRHBP, CYP4X1, ANLN, ZNF566, LIPA, C3AR1, TRIM6,
SRSF1, GLRA4, G2E3, DNM1L, PPAT, GPD1L, CD69, FAM13B, ARPC5, KCTD1, GPM6B, ZNF626, PRKDC, C3orf52, PRAMEF14, C9orf57, PELI1, PSMD5, ZFP62, S1PR3, MPIG6B, ZDHHC9, SMYD2, USP48, ATAD1,
SEMA6D, FGF23, ARFRP1, GDAP1, MIS12, IFRD1, ARL6IP1, LRRC37B, ABHD12B, DOCK10, PRPF39, DLAT, TMOD2, MTMR12, SLAMF1, HECA, PIWIL4, MBIP, SLC16A5, SLCO1C1, FAM216B, SCML2, FLRT3, FGA, OSGEPL1,
DMRT1, ZSCAN23, CACNB4, SLC39A11, ITGB1, TCEAL2, ITPK1, ESCO1, BAG4, KRTAP9-3, CDO1, KPNA5, SOWAHA, KANSL2, FANCM, WASF1, EOLA2, ENPP1, MIMS2, WDR19, LRRC8D, HEATR1, VMA22, CCDC174, MAGT1,
TBX22, DET1, MOK, APLF, TRIM2, CNPY2, ZNF473, FLJ44635, SMOX, RPS27A, TM9SF1, QSER1, ABCA8, BLOC1S6, ITGA4, TSPYL1, ALDH5A1, PRRC2B, EDRF1, NUP62, MRPL30, MAPK1IP1L, DORIP1, USP9Y, ELP1,
KLHL7, POF1B, SLC13A3, RBM12B, MEP1A, NET1, CPXCR1, ERP44, METTL2B, B3GALT5, KCNJ2, HEPH, ZNF587B, NUP50, LRP12, KHDRBS3, MYF5, FRY, ZNF397, METTL2A, FAT4, BEST1, RP2, MAP4K3, CPOX,
SESN1, KLHL20, IFNW1, GFI1, ZNF493, PAH, SOX14, GTF3C3, ILF2, GABRG2, SOX7, SPTY2D1, AGMO, PABIR3, UNC13C, USP16, RHBDD2, PERP, TMEM123, DIO2, ATP5MC3, XRN2, HSPA6, ARMC8, MEAK7,
VSIG1, POLR3A, TRMT9B, ZBTB38, LOXL1, FEZ2, RRM2, C14orf39, MCU, ABCB5, PDE4DIP, AEBP2, ST8SIA4
